Organism: Homo sapiens
Source: miEAA, GO Annotations indirect mature

microRNAs (53):
hsa-let-7b-5p, hsa-miR-1251-3p, hsa-miR-1273h-5p, hsa-miR-1277-5p, hsa-miR-149-3p, hsa-miR-1587, hsa-miR-16-5p, hsa-miR-218-5p, hsa-miR-26b-5p, hsa-miR-30b-3p, hsa-miR-30c-1-3p, hsa-miR-30c-2-3p, hsa-miR-320a-3p, hsa-miR-3620-5p, hsa-miR-3622b-5p, hsa-miR-3689a-3p, hsa-miR-3689b-3p, hsa-miR-3689c, hsa-miR-4253, hsa-miR-4269, hsa-miR-4503, hsa-miR-4514, hsa-miR-4641, hsa-miR-4675, hsa-miR-4692,
hsa-miR-4728-5p, hsa-miR-4741, hsa-miR-4742-5p, hsa-miR-551b-5p, hsa-miR-5680, hsa-miR-5692a, hsa-miR-570-3p, hsa-miR-581, hsa-miR-646, hsa-miR-656-3p, hsa-miR-6715b-5p, hsa-miR-6750-3p, hsa-miR-6779-5p, hsa-miR-6780a-5p, hsa-miR-6785-5p, hsa-miR-6788-5p, hsa-miR-6792-5p, hsa-miR-6799-5p, hsa-miR-6805-5p, hsa-miR-6829-5p, hsa-miR-6862-5p, hsa-miR-6883-5p, hsa-miR-7106-5p, hsa-miR-7158-5p, hsa-miR-887-5p,
hsa-miR-92b-3p, hsa-miR-95-5p, hsa-miR-98-5p

microRNA set: tryptophan-tRNA ligase activity (GO:0004830)
